Organism: Escherichia coli K-12
Source: Gene Ontology annotations
Aspect: biological process
Evidence codes: IBA biological aspect of ancestor; IDA direct assay; IEP expression pattern; IMP mutant phenotype

Genes annotated directly (5):
- rclA (cupric reductase RclA): acts upstream of or within, IEP PMID:24078635; IMP PMID:24078635
- hprS (sensor histidine kinase HprS): involved in, IDA PMID:34898261
- msrP (protein-L-methionine sulfoxide reductase catalytic subunit MsrP): involved in, IDA PMID:26641313
- rclC (DUF417 domain-containing inner membrane protein RclC): acts upstream of or within, IEP PMID:24078635; IMP PMID:24078635 | involved in, IBA
- rclB: acts upstream of or within, IEP PMID:24078635; IMP PMID:24078635

GO term: response to hypochlorite
Any process that results in a change in state or activity of a cell or an organism (in terms of movement, secretion, enzyme production, gene expression, etc.) as a result of a hypochlorite stimulus.
Identifier: GO:1901530
Parent terms: is a response to reactive oxygen species
